regulation of muscle filament sliding
Gallus gallus, Gene Ontology annotations

Any process that modulates the frequency, rate or extent of muscle filament sliding.

Identifier: GO:0032971
Parent terms: is a regulation of muscle contraction; is a regulation of intracellular transport; is a regulation of actin filament-based movement
Regulates: regulates muscle filament sliding
Aspect: biological process
Evidence codes: IDA direct assay; IEA electronic annotation

Genes annotated directly (2):
- MYBPC3 (myosin binding protein C3): involved in, IDA PMID:2934553
- MYLK2 (myosin light chain kinase 2): involved in, IEA
